Organism: Homo sapiens
Source: miEAA, miRTarBase mature

microRNAs (65):
hsa-miR-548aj-3p, hsa-miR-4506, hsa-miR-5692b, hsa-miR-4424, hsa-miR-505-3p, hsa-miR-548ae-3p, hsa-miR-1272, hsa-miR-107, hsa-miR-548aq-3p, hsa-miR-1298-3p, hsa-miR-410-3p, hsa-miR-4495, hsa-miR-4789-5p, hsa-miR-5692c, hsa-miR-374b-5p, hsa-miR-569, hsa-miR-548d-3p, hsa-miR-548j-3p, hsa-miR-7159-5p, hsa-miR-548h-3p, hsa-miR-4768-5p, hsa-miR-5011-5p, hsa-miR-875-5p, hsa-miR-4486, hsa-miR-4753-3p,
hsa-miR-378g, hsa-miR-6741-5p, hsa-miR-5189-5p, hsa-miR-6860, hsa-miR-1236-3p, hsa-miR-421, hsa-miR-6516-3p, hsa-miR-6833-3p, hsa-miR-6809-3p, hsa-miR-548bb-3p, hsa-miR-190a-3p, hsa-miR-26b-5p, hsa-miR-3646, hsa-miR-1285-3p, hsa-miR-1206, hsa-miR-7153-3p, hsa-miR-6515-3p, hsa-miR-103a-3p, hsa-miR-374a-5p, hsa-miR-369-3p, hsa-miR-548am-3p, hsa-miR-548x-3p, hsa-miR-6505-5p, hsa-miR-548ah-3p, hsa-miR-548ac,
hsa-miR-612, hsa-miR-4470, hsa-miR-3187-5p, hsa-miR-548c-3p, hsa-miR-676-5p, hsa-miR-7156-3p, hsa-miR-3144-3p, hsa-miR-548z, hsa-miR-8084, hsa-miR-3662, hsa-miR-1277-5p, hsa-miR-130b-5p, hsa-miR-3163, hsa-miR-1252-3p, hsa-miR-3944-5p

microRNA set: MYBPC1
